ZSCAN5B (zinc finger and SCAN domain containing 5B)
Homo sapiens, ChEA3 tissue library, upper GI

Content: genes co-expressed with the factor in samples of this tissue

Co-expressed genes (300):
RP3-467N11.2, IGKV1OR22-1, KRT20, RP11-799D4.1, RP11-665E10.5, CTAGE3P, OR7E4P, HMGN2P13, OR7E105P, RP11-321E2.6, CTB-88F18.2, SIGLEC18P, CEACAM18, PHB1P13, RP11-290H9.2, RP11-618N24.1, RP11-56M3.1, CICP5, AC109344.1, RBPMSLP, RP5-1100E15.4, EIF4EP2, CLDN24, MTND4P23, RP11-330C7.4,
RP11-96J15.2, OR52L2P, RP11-108M12.2, MTND3P5, RP11-578F21.3, KRT8P6, AC007326.9, HMGB4, OR10AC1, HMGN2P9, TRIM31, TAS2R40, OR13G1, AC005477.1, RP11-925D8.3, MTND6P5, TRPS1, RP11-670N15.2, CUL1P1, RPL7P14, RIPPLY1, IGHV7-81, NHP2P1, HMGB1P23, OR2A12,
MUC17, RP11-1094M14.7, SH3GL1P2, CENPUP2, RP11-284B18.3, PSMD4P1, RP11-342F17.2, FOSL1P1, ASNSP6, IGHV1OR15-3, KRT8P31, RP11-163E9.2, FCF1P5, RP5-837J1.1, RPL30P13, TBCAP3, GIMAP1-GIMAP5, KRT8P1, WASF1P1, RP11-190A12.7, AC004022.8, TAS2R46, PTPN2P1, IGKV5-2, SIRPG,
AC012513.4, KLF17P1, RP11-206F17.2, MTATP6P15, RP11-214K3.5, PRMT1P1, SPINK4, TPM3P7, RHBDF1P1, RP11-71B7.1, NR1I2, OR7E7P, HSPA8P15, RP11-216N14.7, RP11-432N13.2, AC097721.1, GOT2P3, TECTB, LINC00265-3P, OR51M1, RP11-762B21.5, TPI1P4, RP11-1H15.1, ZNF638, AC018442.1,
OR7E10P, AC133644.3, EIF4BP8, RP3-340H11.2, RP11-674I16.1, TLK1P1, MTATP6P26, ERHP1, RP11-241F15.1, U51561.1, RNF152P1, NARS1P2, GSTM3P2, RHOXF1, CDHR2, MTND5P30, RP11-340I6.6, ADAMTS9, RP11-731D1.1, YRDCP2, AGKP1, POLR3DP1, BTBD6P1, NHERF4, CEP295NL,
AC013262.1, AC017035.2, GJA1P1, RP11-114H7.2, RP11-250H24.6, RP11-108M11.3, CTD-3214H19.16, SMCO2, IGHV3-41, PSG3, TYRO3P, SACK1A, SLC2A3P2, SLC25A47, HSPE1P5, TAS2R15P, TPM3P8, ARL13A, ST13P15, IGKV3D-15, CTD-2535P7.1, RP11-159H20.3, RP11-414H17.2, RPL23AP86, AC018717.2,
CHMP4BP1, RP11-511I11.2, RPL17P40, MBL2, KRT8P38, TRGJP, RP11-321E2.5, RP11-283C24.2, SEPTIN10P1, KRT8P4, GAPDHP51, OR2AT2P, RP11-487I5.4, RP11-284L19.1, AC008268.2, KRT18P31, UNCX, RPL31P50, RP11-431K24.2, RP11-417N10.5, RPL7P51, EIF4HP1, GPHB5, TBC1D21, CTD-2293H3.3,
RP11-155G14.5, ZNF354B, RPL23AP30, GOLGA6L17P, RP11-640B6.1, SLC9B1P4, C1DP4, RP1-106C24.1, RP11-813N20.2, MTND5P33, POU1F1, RP4-717I23.2, RP11-49I11.2, LL0XNC01-221F2.2, RP4-614C10.4, RP11-467I20.5, OR4D11, RPS26P55, RP11-1148O4.1, RP11-294C11.9, CRYBA1, HSFY6P, CYP2A7, AC024162.2, HNRNPA1P30,
OR10Q2P, KRT18P38, ALPI, DPPA2P2, RP11-14I2.2, HMGA1P2, AC005077.8, RP11-261B23.1, ACTBP9, FMO8P, SYCN, HIGD1C, RBMY1KP, RP11-90K18.1, RP11-697E2.12, AF238378.7, IGSF23, MEMO1P4, OR4Q3, AC007386.3, AJ239318.1, OR4K1, DNAJB8, RBM17P1, SLC4A7,
AC008132.14, OR4F5, RP11-767L7.1, RPS15AP16, AXDND1, RP4-575N6.2, RP11-631M6.2, AC073150.6, REG4, RP11-263K4.1, HAUS4P1, BPIFA4P, PRNT, MTND1P11, RP11-876N24.1, AC073464.11, MLN, AC064853.3, RP11-787D11.1, TRIM15, KHDC1P1, OR2AE1, SUMO2P1, DSPP, FTH1P2,
SAMD11P1, TPT1P12, RP11-536P16.2, CTD-2033D24.2, EIF2AP4, RP4-809F18.1, RP11-589M2.1, CTC-575C13.4, CTAGE1, FER1L6, PGAM1P6, RP11-57A19.4, RP4-562J12.1, YWHAZP5, RPS15AP27, OR10J8P, RP11-411G7.2, MS4A1, NEFLP1, VN1R21P, RP11-278L15.6, RNF148, KRT18P13, PCDHGB3, OFD1P5Y,
RPSAP16, IFNE, RP11-357J22.1, HMGB3P9, SEC13P1, RP11-737O24.3, KATNBL1P1, RP11-89K10.2, PRPS1L1, SAPCD2P3, GGTLC1, TRIM51G, AKR1C7P, SUMO2P2, TRBV29OR9-2, CTD-3236F5.1, ACTL7B, OR4C16, RP11-149F8.4, CYP3A5, SOFU1, RP11-200A13.1, MUC5B, MTCO2P27, AC016700.4
